Transcription factor: ZNF69 (zinc finger protein 69)
Species: Homo sapiens
Database: ChEA3 tissue library, urinary
Content: genes co-expressed with the factor in samples of this tissue

Co-expressed genes (300):
ZNF439, ZNF846, ZNF320, ZNF808, ZNF611, ZNF321P, ZNF433, ZNF814, ZNF440, ZNF559, ZNF700, ACTR3C, ZNF559-ZNF177, NPIPB4, ZNF552, ZNF562, ZNF429, DIP2C-AS1, CFLAR, ZNF83, CMYA5, ZNF528, IPO5P1, ZNF91, AP000769.1,
FARP1, ZNF506, ZNF708, NFAT5, ZNF493, CTD-2554C21.2, RP11-255H23.2, PSMD10P1, CCSER1, ZNF252P, MLH3, ZNF662, ZFP14, BAZ2B, SMG1, MINDY2, ZNF141, AAK1, ZNF253, ZNF160, ZNF43, SMG1P1, UNC13C, AVL9, ZNF610,
MLANA, FRY, DNAAF9, ZNF44, ZNF626, ZNF799, RP11-188C12.2, PATJ, SPG11, ZNF844, WASH5P, ZNF587B, ZNF33B, ZNF606, ACP6, ZNF264, ZNF250, SLC68A2P, ZKSCAN1, NAIP, MAVS, SYTL2, POC1B, ACOT11, TBCK,
ZNF561, B4GALNT2, ZNF605, INSYN2A, ZNF441, ZNF555, HERC2P9, SPDYE16, C8orf44, ZNF615, RSKR, PSD4, SLX4IP, SZT2, MBD5, TMEM63A, PLEKHH1, EML6, ZNF544, ZNF587, ZNF347, ACOXL, MYO3B, SPDYE8, ZNF836,
POU5F2, RABGAP1L, RP11-124L9.1, MPV17L, SECISBP2, AKAP9, ZNF28, DMAC2L, ARID1B, CACNA1D, MRTFB, ARHGEF12, TBX3, ZNF586, TIGD1, NAALADL2, CRIPTOP5, TRIM66, FSIP2, ZNF558, SFT2D2, KATNBL1, FRK, NPAS2, CYP3A5,
ZNF780B, FAM47E, BNIP3P25, NKTR, RP11-11M20.2, ZNF33A, ZNF788P, VPS13B, ZNF442, ZNF737, BLTP1, WDFY3, SIDT1, GSTO2, RAB11FIP1P1, SPDYE3, N4BP2L2, ZNF549, UBAP1L, AC074141.3, TRIM13, OMG, MAPK10, ZNF785, SCAF11,
JMJD7-PLA2G4B, SDR42E1, LPP, DDX18P5, ZNF564, GTF2I, VPS13C, BNIP3P8, RP11-8L18.3, SLC35E2A, KLHL24, MSI2, FAM111A, ZNF600, ZNF577, RP11-22B10.3, RP11-124L9.2, SPDYE10, ZNF280D, RNF113B, TNFSF15, TET2, ELMOD3, NPAP1, CCDC30,
HSD17B2, SYNRG, REL, MECOM, SLC35A3, RP1-76C18.1, PPFIBP2, HLA-DQA1, ZNF776, L3MBTL1, ZNF418, ZNF702P, VPS53, ZNF630, GS1-165B14.2, RP1-95L4.2, ZNF563, EFCAB5, GSDMB, C6orf163, ANKMY1, ZNF726, ZNF660, ZNF682, CHD9,
XRRA1, ELK4, ARFGEF3, POLR2J2, TSHZ2, ICA1, RP11-454F8.2, UBN2, RUFY2, VMAC, GCNT4, AVIL, HECTD2, RP1-168P16.3, ZNF254, ZNF417, ZNF20, NOPCHAP1, CATSPER2, PLEKHA5, CCDC90B, ZNF430, SPICE1, RP1-315G1.1, ZNF154,
KIAA1217, USF3, NEDD4, FNTA, BNIP3P26, RP11-420K10.1, ALOX12P2, KMT2C, MKRN5P, PGAP1, RP11-1023L17.1, CROCCP3, TMC7, INPP4B, PROX2, ZNF26, CTD-2062A1.2, SMG1P3, AC002543.2, GPATCH2L, DLEU1, HERC4, SGPL1, SHANK2, CDKL5,
ZNF813, USP8, NPHP3, SH3TC2, RHD, KRR1P1, ZNF93, CFAP44, PFN1P2, ZNF37BP, ARMCX4, USP31, SORL1, RP11-420A21.1, SLC24A1, ARL17B, PCDHGA8, NDUFS5P1, RP11-453N18.1, FAM241A, ZNF487, CLHC1, CATSPERB, BMP2KL, TRAK1,
ADGB, GAPDHP42, INTU, NF1, UGGT2, MYH7B, RP11-474L11.5, GTF2IRD2, ATP8B1, GK5, RPL32P3, ZBTB37, KIAA1328, TPM3P9, HYDIN2, RP5-1049G16.4, RP11-340C20.3, CYB5R2, DTWD1, ZNF100, SPATA6L, MCF2L, SPPL2A, MR1, LONP2
